Organism: Homo sapiens
Source: Enrichr library Jensen DISEASES
Set type: genes associated with a disease
Resource: http://diseases.jensenlab.org/

Genes (25):
- ATP2B3 (ATPase plasma membrane Ca2+ transporting 3)
- POMC (proopiomelanocortin)
- KLK4 (kallikrein related peptidase 4)
- CYP11B2 (cytochrome P450 family 11 subfamily B member 2)
- KCNJ1 (potassium inwardly rectifying channel subfamily J member 1)
- CACNA1H (calcium voltage-gated channel subunit alpha1 H)
- KCNJ5 (potassium inwardly rectifying channel subfamily J member 5)
- NR3C2 (nuclear receptor subfamily 3 group C member 2)
- REN (renin)
- AVP (arginine vasopressin)
- SLC12A1 (solute carrier family 12 member 1)
- CYP11B1 (cytochrome P450 family 11 subfamily B member 1)
- ATP1A4 (ATPase Na+/K+ transporting subunit alpha 4)
- AGT (angiotensinogen)
- HSD11B2 (hydroxysteroid 11-beta dehydrogenase 2)
- CACNA1D (calcium voltage-gated channel subunit alpha1 D)
- RBAK (RB associated KRAB zinc finger)
- KCNK3 (potassium two pore domain channel subfamily K member 3)
- KCNK9 (potassium two pore domain channel subfamily K member 9)
- ACE (angiotensin I converting enzyme)
- BSND (barttin CLCNK type accessory subunit beta)
- XK (X-linked Kx blood group antigen, Kell and VPS13A binding protein)
- ATP1A1 (ATPase Na+/K+ transporting subunit alpha 1)
- CLCNKB (chloride voltage-gated channel Kb)
- SLC12A3 (solute carrier family 12 member 3)

Gene set: Hyperaldosteronism
